Disease: RD3-related retinopathy
Species: Homo sapiens
Database: GenCC gene-disease validity submissions
Identifier: MONDO:0700235

Genes (1):
- RD3 (RD3 regulator of GUCY2D): definitive (autosomal recessive, ClinGen) PMID:17186464 PMID:22531706
